structural constituent of presynaptic active zone
Xenopus tropicalis, Gene Ontology annotations

The action of a molecule that contributes to the structural integrity of a presynaptic active zone.

Identifier: GO:0098882
Synonyms: structural constituent of active zone
Parent terms: is a structural constituent of synapse
Aspect: molecular function
Evidence codes: IBA biological aspect of ancestor

Genes annotated directly: enables, IBA (6):
bsn, rims2, erc1, rims3, rims1, pclo
